Organism: Homo sapiens
Source: Enrichr library CORUM
Set type: subunits of a protein complex or assembly
Resource: http://mips.helmholtz-muenchen.de/genre/proj/corum/

Genes (23):
ACTB, API5, C1QBP, CKB, DDX39A, EMD, H1-1, HDGF, HNRNPK, HNRNPU, ILF3, IQGAP1, LEMD3, LMNB1, LOC100129492, LOC644390, NAA38, NMI, PDCD4, RBL2, THRA, YWHAE, YWHAQ

Gene set: Emerin complex 52 (human)
